Compound: Surinabant
Species: Homo sapiens
Database: DSigDB
Evidence: PubChem bioassay activity

Targets (6):
- AR (androgen receptor): Ratio Potency (uM) 3.33603 uM; AR Potency (uM) 36.4132 uM
- CYP19A1 (cytochrome P450 family 19 subfamily A member 1)
- ESR1 (estrogen receptor 1): Ratio Potency (uM) 3.74309 uM; Potency 13.8006 uM; Potency 27.306 uM
- NFE2L2 (NFE2 like bZIP transcription factor 2): Ratio Potency (uM) 6.47528 uM
- NR3C1 (nuclear receptor subfamily 3 group C member 1): Potency 9.77 uM
- PPARG (peroxisome proliferator activated receptor gamma)
